Disease: Intellectual Developmental Disorder with Seizures and Language Delay
Species: Homo sapiens
Database: Rat Genome Database disease ontology annotations
Description: This disease is characterized by global developmental delay with speech and language impairment and onset of seizures usually in the first few years of life.
Identifier: DOID:9000804
Synonyms: IDDSELD; SETD1B-associated disorder; SETD1B-related condition
Parent terms: is a intellectual disability; is a epilepsy; is a Language Development Disorders
Evidence codes: IAGP association of genotype and phenotype

Genes annotated directly (1):
- SETD1B (SET domain containing 1B, histone lysine methyltransferase): IAGP from ClinVar; IAGP from OMIM; IAGP from ClinVar PMID:25741868; 1 more
